# SNU-1079

Organism: Homo sapiens
Source: Enrichr library DepMap CRISPR GeneDependency CellLines 2023
Set type: genes whose CRISPR knockout reduces the fitness of a cancer cell line
Resource: https://depmap.org/

Genes (382):
ACOT12 ADAT2 ADNP ADRM1 AHCYL1 AKR1B15 ALDOC ALG5 ALG6 ALKBH6 ALX3 ANKRD52 ANKS3 AP3S1 APEX2 APH1A AQP7 ARHGEF11 ARHGEF5 ARHGEF7 ARPC5 ASCC3 ATP5MG ATP5PF ATXN10
AURKAIP1 BAG6 BCDIN3D BCS1L BIRC6 BMAL2 BRAT1 BRD2 BRD7 C1QBP C1QTNF4 C9orf78 CA5A CAND1 CARM1 CASC3 CCDC106 CCDC74B CCDC87 CD151 CD276 CENPP CEP85 CFAP97D1 CHRNG
CHTF8 CHTOP CIMAP3 CIRSR CIT CLDN6 CLK2 CMIP CNOT7 COG2 COMT COP1 CPSF7 CRK CROCC CSDE1 CSH2 CTBP2 CTC1 CUL2 CXXC1 DAXX DET1 DHX29 DNAJC19
DOCK5 DOLK DOLPP1 DPF1 DPM2 DPY30 DROSHA DUOXA2 DUSP10 DUXA E2F3 EAF1 EEFSEC EHMT2 EIF4E2 EIPR1 ELMO2 EMC1 EMC4 EP300 EPOP EPS8L3 ERBB2 ERBB3 EXOC8
FAM120A FAM50A FAM91A1 FANCF FAR2 FBLIM1 FBXO11 FERMT2 FH FIG4 FKBP1A FOSL1 FOXO3 FPGS G3BP1 GAB2 GANAB GGNBP2 GIGYF2 GLIPR1L1 GLRX5 GLTP GNAQ GNG5 GOLGA6L6
GOLGA8N GPATCH2 GPR179 GPX8 GSTM4 H1-2 H2BC3 H3-4 HAPLN2 HAPSTR1 HDGFL2 HEATR3 HEATR5B HKDC1 HMGN1 HNF1B HNRNPA0 HNRNPA2B1 HSD3B1 HSF1 HSPA14 HTT ICE2 IDH3A IER3IP1
IFNA17 IGLON5 ILK IMPDH2 INTS15 IPO4 ITGAV ITGB5 JUNB KCNA10 KIAA1143 KIF14 KIF15 KIF18B KIF2C KLF7 KPNA2 KRAS KRTAP4-3 LAGE3 LARS2 LASP1 LENG1 LGALS9 LHX5
LIN37 LLPH LMNA LPCAT3 LRRC37A2 LRRC37A3 LST1 MAF1 MARCHF9 MBTD1 MCMBP MDM2 MDM4 MED7 MEN1 MGAT1 MGAT2 MIB1 MICOS10 MICOS13 MIX23 MLX MOK MPI MPRIP
MRPL14 MRPL17 MRPL3 MRPL46 MRPL58 MRPS26 MRPS27 MRPS31 MTMR4 MTRF1L MZT2A NACA2 NCKAP1 NCOA5 NDE1 NDUFA13 NDUFA6 NDUFV2 NEURL4 NKAPD1 NME2 NMNAT1 NR2C2AP NRBF2 NSUN4
OR10C1 OR1E2 OR4C46 OR4D1 OR4K1 OR7C2 OR8A1 OST4 PARD3 PARD6B PCDHGA7 PCNX2 PDCL PDE7A PFAS PGM3 PIAS4 PIGH PIK3CA PIN4 PKN2 PMM2 POLE3 POLE4 POTEH
POU2F1 PPM1D PPP2R5E PPP6R3 PRDX1 PRKACG PRKCI PRKCZ PRMT7 PRRC2A PSMG1 PSRC1 PSTK PTBP1 PTCD1 PTK2 PTRH2 PTTG1 PXN PYM1 RAB10 RAB1A RAB5C RAB7A RABL2A
RARS2 RBM10 RDM1 REV1 RFFL RFK RGPD4 RHBDF1 RHPN1 RING1 RMND1 RNF168 RP9 RTRAF SACK1D SACK1H SDHAF2 SEPHS2 SEPSECS SHC1 SHLD2 SIK1 SLC25A25 SLC25A5 SLC2A1
SLC33A1 SLC3A2 SLC52A2 SLC6A8 SLC7A5 SLMAP SLX9 SMAD7 SMS SOCS5 SOS1 SOWAHC SPATA31A7 SPMAP1 SPTSSA SSBP3 STAG2 STK11 STK40 STT3A STXBP3 SUZ12 SYNCRIP TACC3 TADA2A
TBC1D28 TBL1XR1 TCERG1 TCF7L1 TEAD4 TEFM TEN1 TFAP4 TGFBRAP1 THOC6 THRSP TLE1 TLN1 TM2D3 TMEM127 TMEM97 TMOD4 TNS3 TOX4 TP53BP2 TRAF4 TRIM43 TSLIG3B TSPYL1 TUBB4B
TUBE1 UBA5 UBE2H UBE2S UBE2V1 UBIAD1 UBR5 UFC1 UFM1 UGP2 UQCRB USP18 USP34 UXS1 VAC14 VCL VCPIP1 VEZT VPS29 VPS8 VTI1B WBP4 WDR73 WDTC1 XRCC1
YEATS2 YPEL1 ZBTB4 ZFP36L1 ZNF205 ZSWIM8 ZWILCH
